Organism: Homo sapiens
Source: DisGeNET, curated associations
Class: Congenital Abnormality

Associated genes (17):
- CTNNB1 (catenin beta 1): score 0.40; CTD; 1 papers
- FGFR2 (fibroblast growth factor receptor 2): score 0.40; CTD; 1 papers
- PTEN (phosphatase and tensin homolog): score 0.40; CTD; 1 papers
- BMAL1 (basic helix-loop-helix ARNT like 1): score 0.30; CTD; 1 papers
- CECR (cat eye syndrome chromosome region): score 0.30; CTD; 1 papers
- CHUK (component of inhibitor of nuclear factor kappa B kinase complex): score 0.30; CTD; 1 papers
- GPER1 (G protein-coupled estrogen receptor 1): score 0.30; CTD; 1 papers
- GSK3B (glycogen synthase kinase 3 beta): score 0.30; CTD; 1 papers
- POLD1 (DNA polymerase delta 1, catalytic subunit): score 0.30; CTD; 1 papers
- LEFTY2 (left-right determination factor 2): score 0.30; CTD; 1 papers
- TP63 (tumor protein p63): score 0.30; CTD; 1 papers
- KYNU (kynureninase): score 0.30; GENOMICS_ENGLAND; 1 papers
- NRXN1 (neurexin 1): score 0.30; CTD; 1 papers
- HAAO (3-hydroxyanthranilate 3,4-dioxygenase): score 0.30; GENOMICS_ENGLAND; 1 papers
- SETBP1 (SET binding protein 1): score 0.30; CTD; 1 papers
- AFF4 (ALF transcription elongation factor 4): score 0.30; CTD; 1 papers
- NADSYN1 (NAD synthetase 1): score 0.30; GENOMICS_ENGLAND; 1 papers

Disease: Multiple congenital anomalies
UMLS: C0000772
